# cell fate determination

Organism: Dictyostelium discoideum
Source: Gene Ontology annotations
Aspect: biological process
Evidence codes: IMP mutant phenotype

The cellular developmental process involved in cell fate commitment that occurs after cell fate specification, in which a cell is irreversibly committed to a cellular developmental fate which is heritable on cell division.

Genes annotated directly (1):
- triA (BTB/POZ domain-containing protein): acts upstream of or within, IMP PMID:19878291

Identifier: GO:0001709
Parent terms: is a cellular developmental process; part of cell fate commitment
